Organism: Rattus norvegicus
Source: Alliance of Genome Resources disease annotations
Evidence codes: IEA electronic annotation

Associated genes (1):
- Col2a1 (collagen type II alpha 1 chain): implicated via orthology, IEA based on Col2a1 (Mmu)

Disease: hypochondrogenesis
An osteochondrodysplasia that has material basis in a mutation in the COL2A1 gene which affects bone growth and results in a small body, hydrops fetalis, and abnormal ossification located in vertebral column or located in pelvis. The disease has symptom enlarged abdomen.
Identifier: DOID:0080044
Parent terms: is a monogenic disease; is a osteochondrodysplasia
